Lung V2 (HLCA)-ann Level 3-Fibromyocytes
Homo sapiens, Enrichr library Azimuth 2023

Set type: marker genes of a cell type
Resource: https://azimuth.hubmapconsortium.org/

Genes (9):
ACTG2 PLN FLNA PPP1R14A DES TPM2 LMOD1 SELENOM IGFBP7
